Phenotype: abnormal skeletal muscle morphology
Species: Mus musculus
Database: Mouse Genome Informatics, Mammalian Phenotype annotations of single-gene genotypes
Description: any structural anomaly of any of the striated muscle fibers connected at either or both extremities with the bony framework of the body
Identifier: MP:0000759
Parent terms: is a abnormal muscle morphology
Child terms with annotated genes: increased satellite cell number (10); abnormal skeletal muscle mechanoreceptor morphology (15); abnormal pharyngeal muscle morphology (22); abnormal skeletal muscle fiber morphology (218); abnormal hypaxial muscle morphology (147); decreased satellite cell number (3); skeletal muscle necrosis (31); abnormal tongue muscle morphology (15); abnormal epaxial muscle morphology (1); abnormal skeletal muscle mass (152); absent skeletal muscle (5); abnormal extraocular muscle morphology (6); decreased skeletal muscle fiber density (3); abnormal skeletal muscle fiber type ratio (42); skeletal muscle degeneration (30); skeletal muscle fibrosis (28); abnormal hypodermis muscle layer morphology (4); abnormal cremaster muscle morphology (1); abnormal abdominal muscle morphology (2); abnormal skeletal muscle glycogen level (32); abnormal multifidus muscle morphology (2); abnormal facial muscle morphology (16); abnormal tympanic cavity muscle morphology (1); abnormal neck muscle morphology (6); abnormal skeletal muscle triglyceride level (17)
Further genes annotated only to more specific terms: 391

Genes whose perturbation gives this phenotype (114):
- Ski (ski proto-oncogene): Ski<tm1Cco>/Ski<tm1Cco> PMID:9284043
- Cav1 (caveolin 1, caveolae protein): Cav1<tm1Mls>/Cav1<tm1Mls> PMID:22326219
- Barx2 (BarH-like homeobox 2): Barx2<tm1Rsd>/Barx2<tm1Rsd> PMID:22076929
- Nuggc (nuclear GTPase, germinal center associated): Nuggc<em1(IMPC)Ccpcz>/Nuggc<em1(IMPC)Ccpcz>
- Trim72 (tripartite motif-containing 72): Trim72<tm1Hta>/Trim72<tm1Hta> PMID:19043407
- Chrne (cholinergic receptor, nicotinic, epsilon polypeptide): Chrne<tm1Vwi>/Chrne<tm1Vwi> PMID:8917583
- Xdh (xanthine dehydrogenase): Xdh<tm1Mrc>/Xdh<+> PMID:12502743
- Klhl40 (kelch-like 40): Klhl40<tm1(KOMP)Vlcg>/Klhl40<tm1(KOMP)Vlcg> PMID:24960163
- Gmppa (GDP-mannose pyrophosphorylase A): Gmppa<tm1d(EUCOMM)Wtsi>/Gmppa<tm1d(EUCOMM)Wtsi> PMID:33755596
- Ccl2 (C-C motif chemokine ligand 2): Ccl2<tm1Rol>/Ccl2<tm1Rol> PMID:17135576
- Dlx2 (distal-less homeobox 2): Dlx2<tm1Jlr>/Dlx2<tm1Jlr> PMID:9187081
- Vnn3 (vanin 3): Vnn3<em1(IMPC)Ccpcz>/Vnn3<em1(IMPC)Ccpcz>
- Cfl2 (cofilin 2, muscle): Cfl2<tm1.1Itl>/Cfl2<tm1.1Itl> PMID:22343409
- Slc18a3 (solute carrier family 18 (vesicular monoamine), member 3): Chat/Slc18a3<tm1.1Vpra>/Chat/Slc18a3<tm1.1Vpra> PMID:19635813
- Fbxl3 (F-box and leucine-rich repeat protein 3): Fbxl3<em1(IMPC)Ccpcz>/Fbxl3<em1(IMPC)Ccpcz>
- Sgca (sarcoglycan, alpha (dystrophin-associated glycoprotein)): Sgca<tm2Kcam>/Sgca<tm2Kcam> PMID:28797108
- Prrc2b (proline-rich coiled-coil 2B): Prrc2b<tm1a(EUCOMM)Wtsi>/Prrc2b<tm1a(EUCOMM)Wtsi>
- Lbx1 (ladybird homeobox 1): Lbx1<tm1Gld>/Lbx1<tm1Gld> PMID:15653949
- Atp1a1 (ATPase, Na+/K+ transporting, alpha 1 polypeptide): Atp1a1<em1(IMPC)Ccpcz>/Atp1a1<+>
- Gab1 (growth factor receptor bound protein 2-associated protein 1): Gab1<tm1Wbm>/Gab1<tm1Wbm> PMID:17881575
- Adcyap1 (adenylate cyclase activating polypeptide 1): Adcyap1<tm1Nms>/Adcyap1<tm1Nms> PMID:11579206
- Flnc (filamin C, gamma): Flnc<tm1Lmk>/Flnc<tm1Lmk> PMID:16914736
- Sod2 (superoxide dismutase 2, mitochondrial): Sod2<tm1Cje>/Sod2<tm1Cje> PMID:7493016
- Twist2 (twist basic helix-loop-helix transcription factor 2): Twist2<tm1(cre)Dor>/Twist2<tm1(cre)Dor> PMID:12553906
- Jam3 (junction adhesion molecule 3): Jam3<tm1.1(KOMP)Vlcg>/Jam3<+>
- Ifrd1 (interferon-related developmental regulator 1): Ifrd1<tm1Lah>/Ifrd1<tm1Lah> PMID:15060170
- Samd4 (sterile alpha motif domain containing 4): Samd4<m1Btlr>/Samd4<m1Btlr> PMID:24799716
- Myoz2 (myozenin 2): Myoz2<tm1Eno>/Myoz2<tm1Eno> PMID:15543153
- Stim1 (stromal interaction molecule 1): Stim1<tm1.1Pg>/Stim1<+> PMID:31666234; Stim1<tm3Ics>/Stim1<+> PMID:30576443
- Sult1a1 (sulfotransferase family 1A, phenol-preferring, member 1): Sult1a1<em1(IMPC)Ccpcz>/Sult1a1<em1(IMPC)Ccpcz>
- Dnajb4 (DnaJ heat shock protein family (Hsp40) member B4): Dnajb4<em1Sngi>/Dnajb4<em1Sngi> PMID:36512060; Dnajb4<em1Sngi>/Dnajb4<+> PMID:36512060
- Adam12 (ADAM metallopeptidase domain 12): Adam12<tm1Asf>/Adam12<tm1Asf> PMID:12482960
- Synm (synemin, intermediate filament protein): Synm<tm1.1(KOMP)Vlcg>/Synm<tm1.1(KOMP)Vlcg> PMID:25567810
- Ky (kyphoscoliosis peptidase): Ky<ky>/Ky<ky> PMID:1372391
- Kif16b (kinesin family member 16B): Kif16b<em1(IMPC)Ccpcz>/Kif16b<em1(IMPC)Ccpcz>
- Coq8a (coenzyme Q8A): Coq8a<tm1.1Ics>/Coq8a<tm1.1Ics> PMID:27499294
- Serp1 (stress-associated endoplasmic reticulum protein 1): Serp1<tm1Hori>/Serp1<tm1Hori> PMID:16705175
- Cisd2 (CDGSH iron sulfur domain 2): Cisd2<Gt(XS0445)Wtsi>/Cisd2<Gt(XS0445)Wtsi> PMID:22343142
- Mymx (myomixer, myoblast fusion factor): Mymx<em1Shcs>/Mymx<em1Shcs> PMID:28569755
- Canx (calnexin): Canx<em1(IMPC)Ccpcz>/Canx<em1(IMPC)Ccpcz>
- Stac3 (SH3 and cysteine rich domain 3): Stac3<tm1a(KOMP)Wtsi>/Stac3<tm1a(KOMP)Wtsi> PMID:23818578
- Mstn (myostatin): Mstn<tm1.1Mgs>/Mstn<tm1.1Mgs> PMID:22318951
- Actn3 (actinin alpha 3): Actn3<tm1Knno>/Actn3<tm1Knno> PMID:17828264
- Myh1 (myosin, heavy polypeptide 1, skeletal muscle, adult): Myh1<tm1Lnwd>/Myh1<tm1Lnwd> PMID:11150240
- Cdkn1c (cyclin dependent kinase inhibitor 1C): Cdkn1c<tm1Sje>/Cdkn1c<tm1Sje> PMID:9144284
- Sgcb (sarcoglycan, beta (dystrophin-associated glycoprotein)): Sgcb<tm1Oza>/Sgcb<tm1Oza> PMID:10441321
- Srpk3 (serine/arginine-rich protein specific kinase 3): Srpk3<tm1Eno>/Srpk3<tm1Eno> PMID:16140986; Srpk3<tm1Eno>/Y PMID:16140986
- Col12a1 (collagen, type XII, alpha 1): Col12a1<tm1Debi>/Col12a1<tm1Debi> PMID:24334604
- Acads (acyl-Coenzyme A dehydrogenase, short chain): Acads<del-J>/Acads<del-J> PMID:2919115
- Eya1 (EYA transcriptional coactivator and phosphatase 1): Eya1<tm1Rilm>/Eya1<tm1Rilm> PMID:21364285
- Fnip1 (folliculin interacting protein 1): Fnip1<LPAB.1>/Fnip1<LPAB.1> PMID:22608497; Fnip1<m1Btlr>/Fnip1<m1Btlr> PMID:27303042; Fnip1<em1(IMPC)Ccpcz>/Fnip1<em1(IMPC)Ccpcz>
- Large1 (LARGE xylosyl- and glucuronyltransferase 1): Large1<enr-Tg(MbpReg)36Pop>/Large1<enr-Tg(MbpReg)36Pop> PMID:7506762
- Syngr1 (synaptogyrin 1): Syngr1<em1(IMPC)Ccpcz>/Syngr1<em1(IMPC)Ccpcz>
- Vamp4 (vesicle-associated membrane protein 4): Vamp4<em1(IMPC)Ccpcz>/Vamp4<em1(IMPC)Ccpcz>
- C1qtnf9 (C1q and tumor necrosis factor related protein 9): C1qtnf9<tm1(KOMP)Vlcg>/C1qtnf9<tm1(KOMP)Vlcg> PMID:24473438
- Bag3 (BCL2-associated athanogene 3): Bag3<Gt(OST16086)Lex>/Bag3<Gt(OST16086)Lex> PMID:16936253
- Trim32 (tripartite motif-containing 32): Trim32<tm1Hdin>/Trim32<tm1Hdin> PMID:22299041
- Six1 (sine oculis-related homeobox 1): Six1<tm1Mair>/Six1<tm1Mair> PMID:21364285
- Tln2 (talin 2): Tln2<tm1.1Crit>/Tln2<tm1.1Crit>
- Ilf3 (interleukin enhancer binding factor 3): Ilf3<tm1Pnk>/Ilf3<tm1Pnk> PMID:15746098
- Hadhb (hydroxyacyl-CoA dehydrogenase trifunctional multienzyme complex subunit beta): Hadhb<m1Ytc>/Hadhb<m1Ytc> PMID:17116638
- Pax3 (paired box 3): Pax3<tm1(FOXO1A)Gcg>/Pax3<+> PMID:12242297
- Fat3 (FAT atypical cadherin 3): Fat3<em1(IMPC)Ccpcz>/Fat3<em1(IMPC)Ccpcz>
- Vcp (valosin containing protein): Vcp<tm1Itl>/Vcp<tm1Itl> PMID:23029473
- Ano5 (anoctamin 5): Ano5<tm1Lrk>/Ano5<tm1Lrk> PMID:26911675; Ano5<em1Huyi>/Ano5<em1Huyi> PMID:30712070
- Col13a1 (collagen, type XIII, alpha 1): Col13a1<tm1Pih>/Col13a1<tm1Pih> PMID:11583983
- Col6a1 (collagen, type VI, alpha 1): Col6a1<tm1Gmb>/Col6a1<tm1Gmb> PMID:14625552; Col6a1<tm1Sngi>/Col6a1<tm1Sngi> PMID:28043812
- P3h1 (prolyl 3-hydroxylase 1): P3h1<tm1b(EUCOMM)Wtsi>/P3h1<tm1b(EUCOMM)Wtsi>
- Selenon (selenoprotein N): Selenon<tm1.2Mred>/Selenon<tm1.2Mred> PMID:21858002; Selenon<tm1Begg>/Selenon<tm1Begg> PMID:23325319
- Flt3 (FMS-like tyrosine kinase 3): Flt3<em1(IMPC)Ccpcz>/Flt3<em1(IMPC)Ccpcz>
- Lrig3 (leucine-rich repeats and immunoglobulin-like domains 3): Lrig3<em1(IMPC)Ccpcz>/Lrig3<em1(IMPC)Ccpcz>
- Cfap57 (cilia and flagella associated protein 57): Cfap57<em1(IMPC)Mbp>/Cfap57<em1(IMPC)Mbp>
- Meox2 (mesenchyme homeobox 2): Meox2<fla>/Meox2<fla>; Meox2<tm1Vpa>/Meox2<tm1Vpa> PMID:15653949
- Itgb1 (integrin beta 1 (fibronectin receptor beta)): Itgb1<tm2Son>/Itgb1<tm2Son> PMID:12620989
- Trio (triple functional domain (PTPRF interacting)): Trio<tm1Mst>/Trio<tm1Mst> PMID:11050238
- Hspb8 (heat shock protein family B (small) member 8): Hspb8<tm1.1Vti>/Hspb8<tm1.1Vti> PMID:28780615
- Ttn (titin): Ttn<tm1.1Isrd>/Ttn<tm1.1Isrd> PMID:20855473
- Zfp106 (zinc finger protein 106): Zfp106<em1Blk>/Zfp106<em1Blk> PMID:28072389; Zfp106<tm1b(KOMP)Wtsi>/Zfp106<tm1b(KOMP)Wtsi> PMID:28072389
- Myoz1 (myozenin 1): Myoz1<tm1Eno>/Myoz1<tm1Eno> PMID:18846255
- Lpl (lipoprotein lipase): Lpl<tm1Bres>/Lpl<tm1Bres> PMID:8675619
- Itga7 (integrin alpha 7): Itga7<tm1Umr>/Itga7<tm1Umr> PMID:12588796
- Tcf15 (transcription factor 15): Tcf15<tm1Eno>/Tcf15<tm1Eno> PMID:8955271
- Taar8b (trace amine-associated receptor 8B): Taar8b<em1(IMPC)Mbp>/Taar8b<em1(IMPC)Mbp>
- Tcaf2 (TRPM8 channel-associated factor 2): Tcaf2<em1(IMPC)Ccpcz>/Tcaf2<em1(IMPC)Ccpcz>
- Myc (Myc proto-oncogene, bHLH transcription factor): Myc<tm1.1(Nmyc1)Fwa>/Myc<tm1.1(Nmyc1)Fwa> PMID:10837031
- Chat (choline O-acetyltransferase): Chat/Slc18a3<tm1.1Vpra>/Chat/Slc18a3<tm1.1Vpra> PMID:19635813
- Nxnl2 (nucleoredoxin-like 2): Nxnl2<em1(IMPC)Ccpcz>/Nxnl2<em1(IMPC)Ccpcz>
- Adam19 (ADAM metallopeptidase domain 19): Adam19<tm1Asf>/Adam19<tm1Asf> PMID:14975714
- Ldb3 (LIM domain binding 3): Ldb3<tm1Chen>/Ldb3<tm1Chen> PMID:11696561; Ldb3<tm2Chen>/Ldb3<tm2Chen> PMID:12499364; Ldb3<tm3Chen>/Ldb3<tm3Chen> PMID:12499364
- Myf5 (myogenic factor 5): Myf5<tm1Pas>/Myf5<tm1Pas> PMID:15386014; Myf5<tm1Tajb>/Myf5<tm1Tajb> PMID:15386014; Myf5<tm2Tajb>/Myf5<tm2Tajb> PMID:15386014; 1 more
- Syt7 (synaptotagmin VII): Syt7<tm1Nan>/Syt7<tm1Nan> PMID:12925704
- Fam227b (family with sequence similarity 227, member B): Fam227b<em1(IMPC)Ccpcz>/Fam227b<em1(IMPC)Ccpcz>
- Arl16 (ADP-ribosylation factor-like 16): Arl16<em1(IMPC)Ccpcz>/Arl16<em1(IMPC)Ccpcz>
- Gbe1 (1,4-alpha-glucan branching enzyme 1): Gbe1<tm1Hoa>/Gbe1<tm1Hoa> PMID:21856731
- Mir92b (microRNA 92b): Mir92b<em22Gpt>/Mir92b<em22Gpt> PMID:37985354
- Col25a1 (collagen, type XXV, alpha 1): Col25a1<tm1.1Tiwa>/Col25a1<tm1.1Tiwa> PMID:24453327
- Neurl2 (neuralized E3 ubiquitin protein ligase 2): Neurl2<tm1Adz>/Neurl2<tm1Adz> PMID:14960280
- Myh4 (myosin, heavy polypeptide 4, skeletal muscle): Myh4<tm1Lnwd>/Myh4<tm1Lnwd> PMID:9382868
- Lama2 (laminin, alpha 2): Lama2<tm1Stk>/Lama2<tm1Stk> PMID:9326364; Lama2<dy-Pas>/Lama2<dy-Pas> PMID:12609503
- Adamts10 (ADAM metallopeptidase with thrombospondin type 1 motif 10): Adamts10<em1Cbal>/Adamts10<em1Cbal> PMID:30060141
- Dmd (dystrophin, muscular dystrophy): Dmd<mdx>/Dmd<mdx> PMID:3239377; Dmd<mdx>/? PMID:12917328; Dmd<mdx-3Cv>/Y PMID:18385524; 2 more
- Sgcd (sarcoglycan, delta (dystrophin-associated glycoprotein)): Sgcd<tm1Mcn>/Sgcd<tm1Mcn> PMID:28797108
- Clcn1 (chloride channel, voltage-sensitive 1): Clcn1<adr>/Clcn1<adr> PMID:3621304
- Lmod3 (leiomodin 3 (fetal)): Lmod3<em1(IMPC)Mbp>/Lmod3<em1(IMPC)Mbp>
- Des (desmin): Des<tm1Cap>/Des<tm1Cap> PMID:8794866
- Ryr1 (ryanodine receptor 1, skeletal muscle): Ryr1<m1Bei>/Ryr1<m1Bei> PMID:11818962; Ryr1<tm1Slh>/Ryr1<tm1Slh> PMID:16284304; Ryr1<tm1.1Itl>/? PMID:21803290
- Dysf (dysferlin): Dysf<tm1Meho>/Dysf<tm1Meho> PMID:15254015; Dysf<prmd>/Dysf<prmd> PMID:15254015
- Ssu2 (ssu-2 homolog): Ssu2<em1(IMPC)Ccpcz>/Ssu2<em1(IMPC)Ccpcz>
- Ankrd2 (ankyrin repeat domain 2): Ankrd2<tm1Krc>/Ankrd2<tm1Krc> PMID:24434510
- Qars1 (glutaminyl-tRNA synthetase 1): Qars1<em1(IMPC)Mbp>/Qars1<+>
- Fam161b (family with sequence similarity 161, member B): Fam161b<em1(IMPC)Ccpcz>/Fam161b<em1(IMPC)Ccpcz>
- 2310065F04Rik (RIKEN cDNA 2310065F04 gene): 2310065F04Rik<tm1.1Boet>/2310065F04Rik<tm1.1Boet> PMID:32960481
- Nfatc3 (nuclear factor of activated T cells, cytoplasmic, calcineurin dependent 3): Nfatc3<tm1Glm>/Nfatc3<tm1Glm> PMID:11254352
- Lrrc8a (leucine rich repeat containing 8A VRAC subunit A): Lrrc8a<tm1.1Geha>/Lrrc8a<tm1.1Geha> PMID:24752297
